Organism: Homo sapiens
Source: Orphanet rare diseases and associated genes

Associated genes (1):
- IDH2 (isocitrate dehydrogenase (NADP(+)) 2): biomarker tested, PMID:19228619 PMID:19554337 PMID:23109653

Disease: Protoplasmic astrocytoma
Identifier: ORPHA:251598
Parent terms: is a Diffuse astrocytoma; is a Pediatric gliomas, glioneuronal tumours, and neuronal tumours
